# MAFA (part 3 of 3)

Organism: Homo sapiens
Source: Harmonizome dataset MotifMap Predicted Transcription Factor Targets
Set type: transcription factor
Association: target gene-transcription factor associations predicted using known transcription factor binding site motifs
Measurement: association by computational motif search

v-maf avian musculoaponeurotic fibrosarcoma oncogene homolog A. MAFA is a transcription factor that binds RIPE3b, a conserved enhancer element that regulates pancreatic beta cell-specific expression of the insulin gene (INS; MIM 176730) (Olbrot et al., 2002 [PubMed 12011435]).[supplied by OMIM, Mar 2008] (NCBI Entrez Gene Database, 389692)

Genes, continued:
PLEKHM2, PLEKHM3, PLEKHN1, PLEKHO1, PLG, PLGRKT, PLIN2, PLIN3, PLIN5, PLK3, PLK5, PLLP, PLN, PLP1, PLPP4, PLPP5, PLPPR5, PLS3, PLSCR3, PLTP, PLXNA1, PLXNA2, PLXNA4, PLXNB1, PLXNC1,
PM20D1, PM20D2, PMAIP1, PMFBP1, PML, PMPCA, PMPCB, PMS1, PMS2, PMVK, PNCK, PNISR, PNKD, PNKP, PNLIPRP2, PNLIPRP3, PNMA2, PNMA5, PNN, PNOC, PNP, PNPLA2, PNPLA5, PNPLA6, PNPLA8,
PNPO, PNRC1, POC1A, PODNL1, PODXL, PODXL2, POFUT1, POFUT2, POFUT3, POGK, POGZ, POLA1, POLA2, POLE, POLL, POLM, POLN, POLR1A, POLR1C, POLR1E, POLR1H, POLR2A, POLR2C, POLR2H, POLR2J,
POLR2L, POLR2M, POLR3G, POLR3GL, POLR3H, POMGNT1, POMP, POMT1, POMT2, PON3, POP4, POPDC3, POR, POU2AF2, POU2F1, POU2F2, POU2F3, POU3F1, POU3F2, POU3F4, POU4F2, POU5F1, POU6F2-AS1, PP2D1, PPARA,
PPARD, PPARG, PPARGC1A, PPARGC1B, PPDPFL, PPEF1, PPEF2, PPFIA2, PPFIA4, PPFIBP1, PPFIBP2, PPHLN1, PPIB, PPIEL, PPIG, PPIL2, PPIL4, PPIL6, PPIP5K1, PPIP5K2, PPM1A, PPM1D, PPM1G, PPM1L, PPP1R12A,
PPP1R12B, PPP1R12C, PPP1R14A, PPP1R14C, PPP1R14D, PPP1R15A, PPP1R16B, PPP1R1B, PPP1R1C, PPP1R26, PPP1R35, PPP1R3A, PPP1R8, PPP1R9A, PPP2R1A, PPP2R1B, PPP2R2A, PPP2R2B, PPP2R2D, PPP2R3A, PPP2R5A, PPP2R5B, PPP2R5C, PPP2R5E, PPP3CB,
PPP4R1, PPP4R3A, PPP4R4, PPP5C, PPP6C, PPP6R1, PPP6R2, PPP6R3, PPRC1, PPT2-EGFL8, PPY, PRC1, PRCD, PRDM1, PRDM11, PRDM12, PRDM13, PRDM15, PRDM2, PRDM4, PRDM5, PRDM6, PRDX1, PRDX2, PRDX3,
PRDX5, PRELP, PREP, PREX1, PREX2, PRG2, PRICKLE1, PRICKLE2-AS1, PRICKLE2-AS2, PRICKLE2-AS3, PRIM1, PRIMA1, PRKAB1, PRKAB2, PRKACA, PRKACB, PRKAG3, PRKAR1A, PRKAR2A, PRKCB, PRKCD, PRKCG, PRKCH, PRKCI, PRKCQ-AS1,
PRKCZ, PRKD3, PRKG1, PRKN, PRKRIP1, PRL, PRLR, PRMT2IP, PRMT6, PRMT7, PRMT8, PRND, PRNP, PROCA1, PROCR, PROK1, PROKR1, PROM1, PROM2, PROP1, PRORP, PROX1, PROX2, PRPF38B, PRPF40A,
PRPF40B, PRPH, PRPS1, PRPS1L1, PRPSAP2, PRR13, PRR16, PRR3, PRR4, PRR5-ARHGAP8, PRR5L, PRR7, PRR7-AS1, PRR9, PRRC2B, PRRC2C, PRRT3, PRRT4, PRSS1, PRSS16, PRSS21, PRSS22, PRSS23, PRSS27, PRSS3,
PRSS30P, PRSS33, PRSS3P2, PRSS42P, PRSS46P, PRSS50, PRSS53, PRSS54, PRSS55, PRSS56, PRSS8, PRTFDC1, PRTG, PRUNE2, PRX, PRXL2A, PRXL2C, PSAT1, PSD, PSD4, PSEN2, PSENEN, PSKH2, PSMA1, PSMA3,
PSMA4, PSMA5, PSMB1, PSMB10, PSMB5, PSMB7, PSMB9, PSMC1, PSMC2, PSMD10, PSMD11, PSMD12, PSMD13, PSMD2, PSMD3, PSMD7, PSMD8, PSMF1, PSMG1, PSMG2, PSRC1, PSTPIP1, PTBP1, PTBP3, PTCD1,
PTCH1, PTCHD3, PTCHD4, PTDSS1, PTGDR, PTGER2, PTGER3, PTGER4, PTGES2, PTGES3L-AARSD1, PTGFRN, PTGS1, PTH2, PTHLH, PTK2B, PTMA, PTOV1, PTOV1-AS1, PTP4A3, PTPA, PTPN12, PTPN13, PTPN14, PTPN18, PTPN2,
PTPN22, PTPN3, PTPN6, PTPN7, PTPRA, PTPRB, PTPRD, PTPRE, PTPRF, PTPRG, PTPRJ, PTPRN, PTPRO, PTPRR, PTPRT, PTPRU, PTPRVP, PTRH1, PTRHD1, PTS, PUDP, PUF60, PUM1, PUM3, PUS7,
PUS7L, PVRIG, PVT1, PWP2, PWWP2B, PXK, PYCARD, PYCR1, PYCR2, PYDC1, PYGL, PYGO2, PYHIN1, PYM1, PZP, QARS, QPCT, QPRT, QRFP, QSER1, QSOX1, QSOX2, QTGAL, QTMAN, QTRT2,
R3HCC1, R3HCC1L, R3HDM1, R3HDM2, RAB10, RAB11B, RAB11FIP1, RAB11FIP2, RAB12, RAB15, RAB18, RAB20, RAB24, RAB26, RAB30, RAB31, RAB33A, RAB37, RAB3B, RAB3IL1, RAB42, RAB4A, RAB4B, RAB4B-EGLN2, RAB5IF,
RAB6B, RAB8A, RAB9A, RABGAP1L, RABGGTA, RAC2, RACK1, RAD21-AS1, RAD51D, RAD51L3-RFFL, RAD9A, RADIL, RAET1G, RAG1, RAG2, RAI1, RAI14, RAI2, RALA, RALB, RALBP1, RALGAPA1, RALGAPA2, RALGDS, RALGPS1,
RALYL, RAMP3, RANBP1, RANBP10, RANBP17, RANBP2, RANBP3L, RANGAP1, RAP1A, RAP1GAP2, RAP1GDS1, RAP2A, RAPGEF1, RAPGEF2, RAPGEF3, RAPGEF4, RAPGEF5, RAPH1, RAPSN, RARA, RARS1, RASA2, RASAL2, RASD2, RASEF,
RASGEF1B, RASGEF1C, RASGRF1, RASGRF2, RASGRP3, RASIP1, RASSF10, RASSF2, RASSF3, RASSF5, RASSF7, RASSF8, RAVER1, RB1, RBAK, RBBP8NL, RBCK1, RBFOX1, RBFOX3, RBIS, RBKS, RBM10, RBM15B, RBM17, RBM20,
RBM22, RBM23, RBM24, RBM25, RBM28, RBM33, RBM34, RBM38, RBM41, RBM46, RBM47, RBM48, RBM5, RBM8A, RBMS2, RBMS3, RBMX, RBMXL1, RBP1, RBP3, RBP5, RBPJ, RBPMS, RBSN, RC3H1,
RC3H2, RCAN1, RCBTB1, RCC1, RCC2, RCCD1, RCE1, RCL1, RCN2, RCOR3, RCSD1, RD3L, RDH10, RDH14, RDM1, RDX, RECQL4, REEP2, REEP6, REG3A, RELA, RELT, REM2, REN, RENBP,
REPIN1, REPS1, REPS2, RER1, RERE, RESF1, RET, RETREG2, RETSAT, REV1, REV3L, RFC1, RFC5, RFFL, RFLNA, RFPL4B, RFTN1, RFX1, RFX3, RFX4, RFX7, RFX8, RGCC, RGR, RGS1,
RGS11, RGS12, RGS14, RGS16, RGS18, RGS19, RGS2, RGS20, RGS22, RGS3, RGS4, RGS5, RGS6, RGS7BP, RGS8, RGS9, RGSL1, RHBDD1, RHBDD3, RHBDF1, RHBDL1, RHCG, RHO, RHOBTB1, RHOC,
RHOG, RHOJ, RHOQ, RHOT2, RHOXF1, RHOXF2B, RHPN1, RIC8A, RIC8B, RICTOR, RIF1, RIIAD1, RILP, RILPL1, RIMKLA, RIMKLB, RIN1, RIN2, RIOK1, RIOX2, RIPK3, RIPOR1, RIPOR2, RIPPLY2, RIPPLY3,
RLBP1, RLN1, RLN2, RMDN2, RMND1, RMND5B, RMST, RNA5SP244, RNASE1, RNASE10, RNASE12, RNASE4, RNASE7, RNASEH2B, RNASEH2C, RNASEL, RND1, RNF103, RNF111, RNF112, RNF114, RNF121, RNF122, RNF123, RNF128,
RNF13, RNF130, RNF135, RNF144A, RNF144B, RNF150, RNF167, RNF17, RNF182, RNF208, RNF213, RNF214, RNF215, RNF220, RNF223, RNF224, RNF24, RNF25, RNF31, RNF32, RNF40, RNF43, RNF5, RNF7, RNFT1,
RNFT2, RNGTT, RNH1, RNPEPL1, RNU12, RNU5E-1, RNU6-16P, RNU6-53P, RNU6-67P, RNU6-71P, RNU6-72P, RO60, ROBO2, ROBO3, ROBO4, ROGDI, ROPN1, ROR1, ROR2, RORB, ROS1, RP1, RP2, RP9, RP9P,
RPAIN, RPAP1, RPE65, RPGR, RPGRIP1L, RPH3A, RPH3AL, RPL10L, RPL11, RPL14, RPL17-C18orf32, RPL18, RPL19, RPL23AP32, RPL27, RPL29, RPL30, RPL32, RPL35A, RPL36A, RPL36A-HNRNPH2, RPL38, RPL39L, RPL6, RPL7A,
RPL9, RPLP0P2, RPLP1, RPN1, RPP14, RPP21, RPP25, RPRD1A, RPRD1B, RPRD2, RPS16, RPS19BP1, RPS3, RPS4X, RPS5, RPS6, RPS6KA1, RPS6KA4, RPS6KA5, RPS6KB1, RPS6KB2, RPS6KC1, RPS6KL1, RPS8, RPTOR,
RPUSD3, RRAS2, RRBP1, RREB1, RRP1, RRP1B, RRP9, RSBN1, RSBN1L, RSPH10B, RSPH14, RSPO3, RSPO4, RSU1, RTKN2, RTL1, RTL10, RTL4, RTL5, RTL9, RTN1, RTN3, RTN4, RTN4R, RTN4RL1,
RTN4RL2, RTP3, RTP4, RUBCN, RUBCNL, RUFY2, RUFY3, RUNDC3A, RUNX1, RUNX2, RUSC1-AS1, RUSF1, RUVBL1, RWDD1, RWDD3, RXFP3, RXFP4, RXRA, RXRB, RXRG, RYK, RYR1, RYR2, S100A1, S100A10,
S100A16, S100A2, S100A9, S100PBP, S1PR1, S1PR3, SAAL1, SACK1C, SACK1H, SAFB2, SAG, SALL4, SAMD11, SAMD12, SAMD13, SAMD14, SAMD4A, SAMD5, SAMD7, SAMD9L, SAMM50, SAMSN1-AS1, SAMTOR, SAP25, SAP30,
SAP30L, SARM1, SARNP, SARS2, SART3, SASH1, SAXO4, SBF1, SBF2-AS1, SBSN, SC5D, SCAF1, SCAF4, SCAMP1, SCAMP2, SCAMP3, SCAP, SCAPER, SCARA5, SCARB1, SCARNA12, SCARNA15, SCARNA22, SCARNA23, SCARNA5,
SCARNA6, SCD5, SCEL, SCFD2, SCGB2A2, SCHIP1, SCIN, SCLT1, SCML4, SCN11A, SCN1A, SCN5A, SCN8A, SCNN1A, SCO2, SCOC, SCRN1, SCRN2, SCRN3, SCUBE1, SCYL1, SDC1, SDC2, SDCBP2-AS1, SDHB,
SDK1, SDK2, SDS, SEC13, SEC14L1, SEC14L2, SEC14L3, SEC14L4, SEC16A, SEC16B, SEC22A, SEC22B, SEC22C, SEC23B, SEC23IP, SEC24C, SEC24D, SEC31B, SEC61A1, SEC62, SECISBP2, SEL1L2, SELENBP1, SELENOF, SELENOI,
SELENOM, SELENON, SELENOO, SELENOS, SELL, SELP, SEM1, SEMA3B, SEMA3C, SEMA3F, SEMA4A, SEMA4B, SEMA4C, SEMA4D, SEMA4F, SEMA4G, SEMA5A, SEMA5B, SEMA6A, SEMA6C, SEMA6D, SEMA7A, SEPHS1, SEPT5-GP1BB, SEPTIN10,
SEPTIN4, SEPTIN6, SEPTIN7, SEPTIN9, SERAC1, SERGEF, SERHL2, SERINC2, SERINC3, SERP2, SERPINA1, SERPINA11, SERPINA7, SERPINA9, SERPINB1, SERPINB12, SERPINB5, SERPINB6, SERPINB8, SERPIND1, SERPINF1, SERPING1, SERPINH1, SERTAD2, SERTAD4,
SESN1, SESN3, SET, SETD2, SETD3, SETD4, SETD7, SETDB1, SEZ6L, SF1, SF3A3, SF3B2, SF3B5, SFI1, SFMBT2, SFN, SFR1, SFRP4, SFRP5, SFTPA1, SFTPB, SFTPC, SFXN3, SFXN4, SFXN5,
SGCA, SGCD, SGCZ, SGIP1, SGK2, SGK3, SGMS1, SGMS2, SGPL1, SGPP2, SGSH, SGSM2, SH2B1, SH2B2, SH2B3, SH2D1A, SH2D4B, SH2D6, SH2D7, SH3BGR, SH3BGRL, SH3BGRL2, SH3BGRL3, SH3BP1, SH3BP2,
SH3GLB2, SH3RF2, SH3RF3, SH3TC1, SH3YL1, SHANK2, SHANK3, SHARPIN, SHB, SHBG, SHH, SHISA3, SHISA4, SHISA5, SHISA6, SHISAL2A, SHMT1, SHOC2, SHPRH, SHROOM1, SHROOM2, SHROOM3, SHTN1, SIAE, SIAH1,
SIAH2, SIDT2, SIGIRR, SIGLEC1, SIGLEC15, SIGLEC16, SIGLEC7, SIGLEC9, SIL1, SIM2, SIMC1, SIN3A, SIPA1L1, SIPA1L2, SIPA1L3, SIRAL2, SIRPA, SIRT3, SIRT7, SIT1, SIX2, SIX3, SIX6, SKA1, SKI,
SKIC3, SKIC8, SKOR1, SKOR2, SKP1, SKP2, SLA, SLA2, SLAIN2, SLAMF1, SLAMF6, SLAMF7, SLAMF8, SLC10A3, SLC10A4, SLC10A7, SLC11A1, SLC12A1, SLC12A3, SLC12A4, SLC12A5, SLC12A9, SLC13A1, SLC13A2, SLC13A5,
SLC15A2, SLC15A5, SLC16A10, SLC16A12, SLC16A2, SLC16A3, SLC16A5, SLC16A8, SLC16A9, SLC17A2, SLC17A4, SLC17A9, SLC18A1, SLC19A1, SLC1A1, SLC1A2, SLC1A3, SLC1A4, SLC1A7, SLC20A2, SLC22A12, SLC22A20P, SLC22A23, SLC22A24, SLC22A25,
SLC22A31, SLC22A5, SLC22A7, SLC22A8, SLC23A2, SLC23A3, SLC24A1, SLC24A2, SLC24A3, SLC24A4, SLC24A5, SLC25A1, SLC25A11, SLC25A20, SLC25A25, SLC25A28, SLC25A29, SLC25A33, SLC25A34, SLC25A3P1, SLC25A42, SLC25A43, SLC25A46, SLC25A47, SLC25A48,
SLC25A51, SLC26A10P, SLC26A4, SLC26A5, SLC26A6, SLC26A8, SLC27A5, SLC28A1, SLC28A2, SLC29A1, SLC2A1-DT, SLC2A11, SLC2A4RG, SLC2A5, SLC2A6, SLC2A7, SLC2A8, SLC30A10, SLC30A3, SLC30A7, SLC31A1, SLC33A2, SLC34A1, SLC34A3, SLC35A1,
SLC35A3, SLC35A5, SLC35B1, SLC35B3, SLC35C1, SLC35D1, SLC35D2, SLC35D3, SLC35D4, SLC35E1, SLC35E4, SLC35F3, SLC35F5, SLC35G1, SLC35G2, SLC35G6, SLC35H1, SLC36A2, SLC37A2, SLC37A3, SLC37A4, SLC38A11, SLC38A12, SLC38A3, SLC38A7,
SLC39A1, SLC39A10, SLC39A13, SLC39A14, SLC39A2, SLC39A7, SLC39A9, SLC3A1, SLC3A2, SLC40A1, SLC41A3, SLC43A2, SLC43A3, SLC44A2, SLC44A3, SLC45A1, SLC45A3, SLC46A1, SLC47A1, SLC47A2, SLC48A1, SLC49A3, SLC4A11, SLC4A2, SLC4A3,
SLC4A4, SLC4A5, SLC4A9, SLC51A, SLC52A3, SLC5A1, SLC5A10, SLC5A3, SLC5A5, SLC5A6, SLC5A7, SLC5A9, SLC60A1, SLC66A3, SLC67A1-AS, SLC68A1, SLC6A1, SLC6A1-AS1, SLC6A12, SLC6A13, SLC6A14, SLC6A15, SLC6A17, SLC6A19, SLC6A2,
SLC6A6, SLC6A7, SLC6A8, SLC6A9, SLC71A1, SLC75A1, SLC7A1, SLC7A3, SLC7A4, SLC7A7, SLC7A9, SLC8A3, SLC9A1, SLC9A2, SLC9A3, SLC9A4, SLC9A7, SLC9A8, SLC9A9, SLC9A9-AS1, SLC9B1, SLC9B2, SLC9C2, SLCO1B1, SLCO2A1,
SLCO2B1, SLCO4A1, SLCO5A1, SLFNL1-AS1, SLIRP-OT1, SLIT2, SLIT3, SLITRK1, SLITRK6, SLMAP, SLMO2-ATP5E, SLN, SLPI, SLU7, SLURP1, SLX4, SMAD3, SMAD7, SMAP1, SMAP2, SMARCA2, SMARCA4, SMARCAD1, SMARCB1, SMARCC1,
SMARCD1, SMARCE1, SMC5, SMC6, SMCHD1, SMCO4, SMCP, SMG1, SMG6, SMG7, SMG7-AS1, SMG9, SMIM12, SMIM13, SMIM17, SMIM18, SMIM19, SMIM21, SMIM29, SMIM3, SMIM35, SMIM43, SMIM45, SMIM5, SMO,
SMOC2, SMOX, SMPX, SMTN, SMTNL1, SMTNL2, SMUG1, SMYD1, SNAP25, SNAP29, SNAPC2, SNCAIP, SNCAIP-AS3, SNCG, SND1, SNED1, SNF8, SNHG16, SNHG4, SNORA11, SNORA11D, SNORA12, SNORA17B, SNORA22, SNORA25,
SNORA31, SNORA35, SNORA36C, SNORA37, SNORA40, SNORA47, SNORA48, SNORA49, SNORA51, SNORA52, SNORA53, SNORA54, SNORA56, SNORA59B, SNORA5C, SNORA66, SNORA68, SNORA70B, SNORA70C, SNORA71C, SNORA74B, SNORA77, SNORA79, SNORA7B, SNORA9,
SNORD103A, SNORD105, SNORD111, SNORD112, SNORD113-9, SNORD116-1, SNORD116-29, SNORD116-3, SNORD116-8, SNORD117, SNORD119, SNORD126, SNORD19, SNORD1A, SNORD2, SNORD21, SNORD23, SNORD35A, SNORD35B, SNORD36B, SNORD37, SNORD43, SNORD45B, SNORD46, SNORD49A,
SNORD56, SNORD58C, SNORD60, SNORD62A, SNORD63, SNORD68, SNORD78, SNORD81, SNORD84, SNORD87, SNORD89, SNORD94, SNORD96B, SNORD98, SNRNP200, SNRNP35, SNRNP48, SNRPC, SNRPD3, SNTA1, SNTG1, SNUPN, SNX1, SNX10, SNX12,
SNX19, SNX21, SNX22, SNX27, SNX29P2, SNX3, SNX30, SNX32, SNX33, SOAT1, SOAT2, SOCS5, SOCS6, SOD2, SOD3, SORBS1, SORBS2, SORBS3, SORCS2, SORCS3, SORD, SORL1, SORT1, SOS1, SOSTDC1,
SOX10, SOX13, SOX14, SOX3, SOX5, SOX6, SP100, SP110, SP140, SP2, SP3, SP5, SP6, SPACA1, SPACA7, SPACA9, SPAG11B, SPAG17, SPAG4, SPAG9, SPART, SPATA13, SPATA19, SPATA20, SPATA21,
SPATA24, SPATA3, SPATA31A3, SPATA31D1, SPATA31G1, SPATA4, SPATA6L, SPATA8-AS1, SPATA9, SPATS2L, SPC25, SPCS3, SPDEF, SPDYA, SPECC1, SPEF2, SPEG, SPEM1, SPEM2, SPEN, SPG11, SPHK1, SPHK2, SPI1, SPIB,
SPICE1, SPIN2B, SPINK1, SPINK14, SPINK8, SPINT4, SPIRE2, SPMAP1, SPMIP2, SPMIP8, SPMIP9, SPN, SPNS2, SPOCD1, SPOCK1, SPOCK2, SPON1, SPOP, SPOPL, SPP2, SPPL2A, SPPL3, SPRED1, SPRED2, SPRING1,
SPRR2F, SPRR3, SPRYD3, SPSB1, SPSB3, SPSB4, SPTAN1, SPTB, SPTBN1, SPTBN5, SPTLC1, SPTLC3, SPTY2D1, SQOR, SQSTM1, SRA1, SRC, SRCIN1, SRD5A1P1, SRD5A3-AS1, SREBF2, SREK1IP1, SRGAP1, SRGAP3, SRGAP3-AS3,
SRGN, SRM, SRMS, SRP54, SRP68, SRPK2, SRPK3, SRPX2, SRRM3, SRRM4, SRRM5, SRSF10, SRSF11, SRSF9, SS18L1, SS18L2, SSBP2, SSBP4, SSC5D, SSH1, SSH2, SSR1, SSR4, SSR4P1, SSRP1,
SSTR1, SSTR2, SSTR3, ST14, ST18, ST20-MTHFS, ST3GAL3, ST3GAL4, ST3GAL5, ST3GAL6, ST6GAL1, ST6GALNAC2, ST6GALNAC5, ST6GALNAC6, ST7-AS2, ST7L, ST8SIA2, ST8SIA5, STAB1, STAB2, STAC2, STAC3, STAG2, STAM, STAMBPL1,
STAP2, STARD3, STARD4-AS1, STARD5, STARD8, STAT1, STAT2, STAT4, STAT5A, STAU2, STBD1, STC2, STEAP3, STH, STIM1, STIM2, STIMATE-MUSTN1, STING1, STK11, STK11IP, STK17A, STK25, STK26, STK32A, STK32B,
STK32C, STK36, STK38L, STK4, STK40, STMN2, STMN4, STMND1, STOM, STOML1, STON1-GTF2A1L, STON2, STPG1, STPG2-AS1, STPG3, STPG4, STRA13, STRA6, STRADA, STRBP, STRC, STRIP1, STRN4, STS, STT3B,
STX11, STX12, STX17, STX1A, STX3, STX5, STX8, STXBP1, STXBP2, STXBP3, STXBP5, STXBP5-AS1, STXBP6, SUCLG1, SUCLG2, SUFU, SUGT1, SULF2, SULT1C4, SULT2B1, SULT6B1, SUMF1, SUMO3, SUMO4, SUN1,
SUN5, SUOX, SUPT20H, SUPT3H, SUPT4H1, SUPT5H, SUPT6H, SURF4, SUSD1, SUSD3, SUSD4, SUSD6, SUV39H1, SV2B, SVBP, SVEP1, SVIL, SWI5, SWINGN, SWT1, SYCE1, SYCE3, SYCP2L, SYDE1, SYK,
SYMPK, SYN2, SYN3, SYNCRIP, SYNE1, SYNE2, SYNE3, SYNGR1, SYNGR2, SYNGR4, SYNJ2, SYNJ2-IT1, SYNPO, SYNPO2, SYNRG, SYP, SYPL2, SYS1, SYT1, SYT16, SYT17, SYT2, SYT5, SYT6, SYT7,
SYT8, SYTL1, SYTL3, SYTL5, SZRD1, TAAR5, TAB1, TAB2, TAC4, TACC1, TACC2, TACO1, TACR1, TADA1, TAF1, TAF10, TAF12, TAF15, TAF1B, TAF2, TAF4, TAF5L, TAF6L, TAF7L, TAF8,
TAFA1, TAFA4, TAFA5, TAGAP, TAGLN2, TAL1, TAL2, TAMALIN, TAMM41, TANC1, TANGO2, TANGO6, TANK, TAOK1, TAOK2, TAPBP, TARBP2, TARP, TARS1, TARS2, TARS3, TAS1R1, TAS1R3, TAS2R1, TAS2R14,
TAS2R16, TAS2R39, TAS2R4, TAS2R60, TAS2R7, TAS2R8, TASOR2, TASP1, TAT, TATDN1, TAX1BP3, TBATA, TBC1D1, TBC1D10A, TBC1D10C, TBC1D14, TBC1D15, TBC1D16, TBC1D17, TBC1D22A, TBC1D22B, TBC1D24, TBC1D2B, TBC1D5, TBC1D7,
TBC1D8, TBC1D9B, TBCD, TBL3, TBP, TBR1, TBX1, TBX10, TBX15, TBX19, TBX2, TBX21, TBX22, TBX3, TBX4, TBX5, TBX5-AS1, TBXAS1, TCAF1, TCEA1, TCEA3, TCEAL1, TCEAL2, TCEAL3, TCEAL6,
TCEAL7, TCEAL8, TCERG1L, TCF12, TCF20, TCF25, TCF4, TCF7, TCF7L1, TCF7L2, TCFL5, TCL1B, TCL6, TCOF1, TCP11L1, TCP11X2, TCTA, TDG, TDH, TDO2, TDP1, TDP2, TDRD7, TDRD9, TDRG1,
TDRKH, TEAD1, TEAD2, TEC, TECPR1, TECR, TEDC1, TEDC2, TEF, TENM2, TENM3, TENT4A, TERB1, TERB2, TERF1, TERT, TESMIN, TET3, TEX11, TEX12, TEX13A, TEX26, TEX264, TEX35, TEX36,
TEX56P, TF, TFAP2A, TFAP2C, TFAP2D, TFB2M, TFCP2, TFG, TG, TGFB3, TGFBI, TGFBR1, TGFBRAP1, TGIF2, TGM1, TGM2, TGM3, TGM6, TGM7, TGOLN2, TH, THADA, THAP12, THAP4, THAP7,
THBD, THBS2, THBS3, THBS4, THEM5, THEMIS2, THNSL1, THNSL2, THOC2, THOC5, THOP1, THPO, THRB, THSD1, THSD4, THSD7B, THTPA, THY1, TIAL1, TIAM1, TIAM2, TIE1, TIGAR, TIGD3, TIGD4,
TIGIT, TIMM10, TIMM29, TIMM50, TIMM9, TIMP1, TIMP3, TINAGL1, TINF2, TIPE1, TJAP1, TJP2, TKFC, TKT, TLCD3A, TLCD4-RWDD3, TLCD5, TLE1, TLE4, TLK2, TLL1, TLN1, TLN2, TLR3, TLR8,
TLR9, TLX1, TLX1NB, TLX2, TM2D1, TM2D2, TM2D3, TM4SF19, TM6SF1, TM9SF4, TMBIM1, TMC2, TMC3, TMC4, TMC6, TMC8, TMCC2, TMCO4, TMED1, TMED8, TMED9, TMEM102, TMEM105, TMEM107, TMEM108,
TMEM115, TMEM116, TMEM120A, TMEM125, TMEM131, TMEM131L, TMEM132A, TMEM132D, TMEM132E, TMEM135, TMEM139, TMEM143, TMEM145, TMEM14EP, TMEM150A, TMEM150C, TMEM154, TMEM156, TMEM161B, TMEM161B-DT, TMEM168, TMEM169, TMEM17, TMEM170B, TMEM176B,
TMEM178A, TMEM181, TMEM182, TMEM183A, TMEM184B, TMEM185A, TMEM187, TMEM191C, TMEM198, TMEM201, TMEM204, TMEM213, TMEM217, TMEM223, TMEM229B, TMEM232, TMEM237, TMEM238L, TMEM245, TMEM248, TMEM25, TMEM252, TMEM258, TMEM267, TMEM268,
TMEM273, TMEM277P, TMEM31, TMEM38A, TMEM44, TMEM45A, TMEM51, TMEM52, TMEM52B, TMEM59, TMEM59L, TMEM61, TMEM62, TMEM63B, TMEM67, TMEM68, TMEM72, TMEM74, TMEM79, TMEM87A, TMEM8B, TMEM9, TMEM92, TMEM94, TMEM97,
TMIE, TMOD2, TMOD3, TMPRSS13, TMPRSS2, TMPRSS3, TMPRSS4, TMPRSS5, TMPRSS6, TMSB10, TMSB15B, TMT1B, TMTC2, TMTC4, TMUB2, TMX4, TNC, TNFAIP2, TNFAIP3, TNFAIP6, TNFAIP8, TNFRSF14, TNFRSF18, TNFRSF19, TNFRSF1B,
TNFRSF21, TNFRSF25, TNFRSF8, TNFSF10, TNFSF13, TNFSF13B, TNFSF18, TNFSF4, TNFSF8, TNIK, TNIP1, TNIP3, TNK2, TNKS, TNKS2, TNMD, TNNC1, TNNC2, TNNI1, TNNI2, TNNT1, TNNT2, TNNT3, TNP1, TNPO1,
TNR, TNRC18, TNRC18P1, TNRC6A, TNRC6B, TNRC6C, TNS1, TNS2, TNS4, TNXB, TOGARAM2, TOM1, TOM1L1, TOM1L2, TOMM34, TOMM40L, TOMM5, TOMM70, TOP1, TOP2B, TOP3B, TOPBP1, TOR1A, TOR1AIP1, TOR2A,
TOR3A, TOX, TOX2, TOX3, TOX4, TP53, TP53BP2, TP53I13, TP53INP1, TP53INP2, TP63, TP73, TPBG, TPBGL, TPCN1, TPD52L2, TPD52L3, TPGS2, TPH2, TPI1, TPM1, TPM3, TPMT, TPO, TPP2,
TPPP2, TPPP3, TPRA1, TPRG1, TPRG1-AS2, TPRKB, TPSG1, TPST1, TPST2, TPT1-AS1, TRA, TRABD2B, TRAC, TRAF3IP2, TRAF3IP2-AS1, TRAF4, TRAF5, TRAF6, TRAIP, TRAK1, TRAM2, TRANK1, TRAPPC1, TRAPPC10, TRAPPC2L,
TRAPPC3, TRAPPC9, TRARG1, TRAT1, TRAV20, TRB, TRD, TRDC, TRDN, TREH, TREM1, TREM2, TREML3P, TREML5P, TREX1, TREX2, TRHDE-AS1, TRHR, TRIB2, TRIB3, TRIL, TRIM10, TRIM2, TRIM22, TRIM23,
TRIM28, TRIM33, TRIM36, TRIM39-RPP21, TRIM41, TRIM46, TRIM47, TRIM5, TRIM52, TRIM54, TRIM55, TRIM56, TRIM58, TRIM6, TRIM6-TRIM34, TRIM66, TRIM69, TRIM7, TRIM8, TRIM9, TRIML1, TRIML2, TRIO, TRIOBP, TRIP10,
TRIP11, TRIP12, TRIP13, TRIT1, TRMT1, TRMT10A, TRMT10C, TRMT2A, TRMT44, TRMU, TRNP1, TRNT1, TRPC3, TRPC4, TRPC4AP, TRPC5, TRPC5OS, TRPC6, TRPC7, TRPM1, TRPM2, TRPM3, TRPM4, TRPM6, TRPM8,
TRPS1, TRPT1, TRPV3, TRPV6, TRRAP, TSC1, TSC2, TSC22D1, TSC22D2, TSC22D3, TSC22D4, TSEN15, TSEN54, TSGA10IP, TSGA13, TSHB, TSHR, TSHZ2, TSKU, TSLIG1, TSNARE1, TSNAXIP1, TSPAN10, TSPAN14, TSPAN15,
TSPAN19, TSPAN3, TSPAN32, TSPAN33, TSPAN4, TSPAN8, TSPO2, TSPOAP1-AS1, TSPYL3, TSSK1B, TTBK1, TTC17, TTC19, TTC21A, TTC21B, TTC24, TTC28-AS1, TTC3, TTC32, TTC34, TTC38, TTC39A, TTC39B, TTC39C, TTC41P,
TTC6, TTC7A, TTC8, TTI1, TTI2, TTK, TTLL10, TTLL11, TTLL2, TTLL3, TTLL5, TTLL9, TTN, TTPAL, TTYH1, TTYH2, TTYH3, TUB, TUBA1A, TUBA1C, TUBA4A, TUBA8, TUBB2B, TUBB3, TUBG1,
TUBGCP3, TUBGCP6, TULP4, TUSC3, TUT1, TUT4, TUT7, TVP23A, TWF2, TWIST1, TWIST2, TXK, TXN2, TXNDC15, TXNDC17, TXNDC2, TXNDC5, TXNIP, TXNRD2, TYMP, TYRP1, TYW1, TYW2, TYW3, TZMP1,
U2AF1, U2SURP, UAP1L1, UBA5, UBAC2, UBALD1, UBALD2, UBAP1, UBAP1L, UBAP2, UBAP2L, UBASH3A, UBD, UBE2A, UBE2D1, UBE2F, UBE2I, UBE2L3, UBE2L6, UBE2M, UBE2O, UBE2S, UBE3B, UBE3D, UBE4B,
UBL4B, UBL7, UBN1, UBN2, UBQLN2, UBR1, UBR2, UBR3, UBR4, UBTF, UBXN1, UBXN10, UBXN11, UBXN2A, UBXN2B, UBXN4, UBXN6, UCHL1, UCK1, UCKL1-AS1, UCN3, UCP1, UCP2, UCP3, UFC1,
UFM1, UFSP2, UGT1A1, UGT1A3, UGT1A4, UGT1A5, UGT1A6, UGT1A9, UGT3A2, UGT8, UHRF1, UHRF2, UIMC1, ULBP3, ULK2, ULK3, UMODL1, UNC119, UNC119B, UNC13B, UNC13D, UNC45A, UNC50, UNC5A, UNC5B,
UNC5B-AS1, UNC5C, UNC5CL, UNC5D, UNK, UNQ6494, UPB1, UPP1, UPRT, UQCRC1, UQCRH, URM1, USB1, USE1, USF1, USH1C, USHBP1, USO1, USP11, USP16, USP18, USP26, USP30, USP32, USP35,
USP39, USP4, USP40, USP43, USP46, USP47, USP48, USP49, USP5, USP51, USP53, USP54, USP8, USPL1, UTP14A, UTP14C, UTP15, UTP4, UTP6, UVRAG, UXS1, VAC14-AS1, VAMP1, VAMP3, VANGL1,
VANGL2, VAPA, VARS2, VASN, VAV2, VAV3-AS1, VAX2, VCAM1, VCF1, VDAC1, VDAC2, VDAC3, VEGFC, VENTX, VEZF1, VEZT, VGF, VIL1, VILL, VIP, VIPAS39, VIPR1, VIPR2, VIT, VKORC1,
VMA12, VMA22, VMAC, VMP1, VNN2, VNN3P, VOPP1, VPREB3, VPS13A-AS1, VPS13B, VPS13D, VPS16, VPS18, VPS26B, VPS29, VPS33A, VPS35L, VPS37A, VPS37C, VPS39, VPS52, VPS53, VPS54, VPS8, VRK3,
VRTN, VSIG2, VSIR, VSTM2A, VSTM2B, VSTM4, VSTM5, VSX1, VTRNA1-1, VTRNA1-2, VTRNA1-3, VTRNA2-1, VWA2, VWA3A, VWA3B, VWA5A, VWA5B1, VWC2, VWC2L-IT1, VWCE, VWF, VXN, WAC, WASF3, WASHC2C,
WASHC3, WASL, WBP1L, WBP2, WBP2NL, WBP4, WDFY1, WDFY3, WDFY3-AS2, WDFY4, WDR27, WDR3, WDR33, WDR38, WDR41, WDR44, WDR45, WDR46, WDR48, WDR5, WDR53, WDR54, WDR55, WDR59, WDR6,
WDR7, WDR73, WDR74, WDR77, WDR81, WDR82, WDR83OS, WDR86, WDR90, WDR91, WDR97, WDTC1, WEE2, WFDC10B, WFDC13, WFDC2, WFDC3, WFDC5, WFDC9, WFIKKN1, WFIKKN2, WFS1, WHRN, WIF1, WIPF1,
WIPF2, WIPF3, WLS, WNK1, WNK2, WNT10A, WNT11, WNT16, WNT2B, WNT3, WNT3A, WNT5B, WNT7B, WNT8A, WNT9A, WNT9B, WRAP73, WSB2, WSCD1, WSCD2, WT1, WT1-AS, WTAP, WTIP, WWC1,
WWC2, WWC3, WWOX, WWP2, XDH, XK, XKR8, XKR9, XPNPEP1, XPNPEP2, XPNPEP3, XPO7, XRCC5, XRN1, XXYLT1-AS2, XYLB, YAF2, YAP1, YDJC, YEATS2, YEATS4, YIF1A, YIPF3, YIPF5, YJEFN3,
YJU2B, YME1L1, YPEL3, YTHDC2, ZAN, ZAP70, ZBED2, ZBED3, ZBP1, ZBTB11, ZBTB14, ZBTB17, ZBTB18, ZBTB2, ZBTB20, ZBTB20-AS1, ZBTB34, ZBTB37, ZBTB38, ZBTB39, ZBTB40, ZBTB41, ZBTB43, ZBTB45, ZBTB48,
ZBTB5, ZBTB7A, ZBTB7B, ZBTB7C, ZBTB8A, ZBTB9, ZC2HC1C, ZC3H10, ZC3H11A, ZC3H11D, ZC3H12A, ZC3H12C, ZC3H12D, ZC3H13, ZC3H18, ZC3H6, ZC3H7A, ZC3H7B, ZCCHC12, ZCCHC14, ZCCHC17, ZCCHC18, ZCCHC2, ZCCHC24, ZDHHC1,
ZDHHC11, ZDHHC12, ZDHHC14, ZDHHC16, ZDHHC18, ZDHHC21, ZDHHC22, ZDHHC5, ZDHHC6, ZEB1, ZEB2, ZER1, ZFAND2B, ZFAND4, ZFAND6, ZFAT, ZFAT-AS1, ZFC3H1, ZFHX2, ZFHX4, ZFP2, ZFP36L1, ZFP36L2, ZFP64, ZFP69B,
ZFP92, ZFPL1, ZFPM2, ZFTRAF1, ZFX, ZFYVE1, ZFYVE21, ZFYVE26, ZFYVE28, ZG16, ZGPAT, ZHX3, ZIC3, ZKSCAN5, ZKSCAN8P1, ZMAT4, ZMAT5, ZMIZ1, ZMIZ1-AS1, ZMIZ2, ZMPSTE24, ZMYM1, ZMYM5, ZMYM6, ZMYND10,
ZMYND12, ZMYND19, ZMYND8, ZNF10, ZNF106, ZNF135, ZNF142, ZNF174, ZNF185, ZNF205, ZNF211, ZNF213, ZNF22-AS1, ZNF24, ZNF263, ZNF268, ZNF274, ZNF275, ZNF276, ZNF277, ZNF280C, ZNF280D, ZNF286A, ZNF311, ZNF317,
ZNF318, ZNF319, ZNF322, ZNF324, ZNF335, ZNF34, ZNF350, ZNF354C, ZNF366, ZNF384, ZNF385A, ZNF385C, ZNF385D, ZNF391, ZNF395, ZNF398, ZNF408, ZNF41, ZNF418, ZNF419, ZNF423, ZNF449, ZNF451, ZNF462, ZNF471,
ZNF474, ZNF484, ZNF496, ZNF501, ZNF502, ZNF516, ZNF518B, ZNF524, ZNF532, ZNF565, ZNF569, ZNF575, ZNF577, ZNF593, ZNF596, ZNF608, ZNF609, ZNF613, ZNF628, ZNF638, ZNF648, ZNF654, ZNF655, ZNF660, ZNF662,
ZNF687, ZNF688, ZNF689, ZNF691, ZNF692, ZNF699, ZNF703, ZNF704, ZNF711, ZNF713, ZNF747, ZNF75A, ZNF75D, ZNF764, ZNF774, ZNF777, ZNF782, ZNF789, ZNF790, ZNF804B, ZNF805, ZNF827, ZNF830, ZNF839, ZNF865,
ZNF879, ZNG1A, ZNG1C, ZNHIT2, ZNHIT3, ZNRF1, ZNRF3, ZNRF3-AS1, ZP1, ZP2, ZP3, ZRANB1, ZRANB2-AS1, ZRANB3, ZSCAN16, ZSCAN2, ZSCAN25, ZSCAN30, ZSWIM8, ZWILCH, ZXDB, ZXDC, ZYX, ZZEF1
